# negative regulation of epithelial cell differentiation

Organism: Rattus norvegicus
Source: Gene Ontology annotations
Aspect: biological process
Evidence codes: IDA direct assay; IEA electronic annotation; IMP mutant phenotype; ISO sequence orthology; ISS sequence or structural similarity

Any process that stops, prevents, or reduces the frequency, rate or extent of epithelial cell differentiation.

Genes annotated directly (6):
- Csf1r (colony stimulating factor 1 receptor): involved in, IMP PMID:18987110
- Dll1 (delta like canonical Notch ligand 1): involved in, ISS; ISO
- Ifng (interferon gamma): involved in, IDA PMID:20624457
- Krt15 (keratin 15): involved in, IEA; ISO
- Msx1 (msh homeobox 1): involved in, IEA
- Osr1 (odd-skipped related transcription factor 1): involved in, ISS; ISO

Genes annotated directly: acts upstream of or within, ISO (7):
Cav1, Nkx6-3, Smo, Sox9, Tbx3, Yap1, Zeb1

Further genes annotated to more specific terms (47):
- Acvrl1 (activin A receptor like type 1)
- Cited1 (Cbp/p300 interacting transactivator with ED-rich tail 1)
- Ctnnb1 (catenin beta 1)
- Dsg2 (desmoglein 2)
- Extl3 (exostosin-like glycosyltransferase 3)
- Ezh2 (enhancer of zeste 2 polycomb repressive complex 2 subunit)
- Foxe3 (forkhead box E3)
- Foxj2 (forkhead box J2)
- Foxp1 (forkhead box P1)
- Foxp4 (forkhead box P4)
- Frzb (frizzled-related protein)
- Gdf3 (growth differentiation factor 3)
- Hes1 (hes family bHLH transcription factor 1)
- Hes5 (hes family bHLH transcription factor 5)
- Hoxa7 (homeobox A7)
- Id1 (inhibitor of DNA binding 1)
- Il1a (interleukin 1 alpha)
- Jag1 (jagged canonical Notch ligand 1)
- Mir1 (microRNA 1)
- Mir1a-1 (microRNA 1a-1)
- Mir7-1 (microRNA 7-1)
- Mir7-2 (microRNA 7-2)
- Mmp9 (matrix metallopeptidase 9)
- Msx2 (msh homeobox 2)
- Nodal (nodal growth differentiation factor)
- Notch1 (notch receptor 1)
- Notch4 (notch receptor 4)
- Ovol2 (ovo-like zinc finger 2)
- Pax4 (paired box 4)
- Reg3a (regenerating islet-derived 3 alpha)
- Reg3b (regenerating family member 3 beta)
- Reg3g (regenerating family member 3 gamma)
- Rhob (ras homolog family member B)
- S1pr3 (sphingosine-1-phosphate receptor 3)
- Sall1 (spalt-like transcription factor 1)
- Shoc2 (SHOC2 leucine-rich repeat scaffold protein)
- Spred1 (sprouty-related, EVH1 domain containing 1)
- Spred2 (sprouty-related, EVH1 domain containing 2)
- Spred3 (sprouty-related, EVH1 domain containing 3)
- Spry1 (sprouty RTK signaling antagonist 1)
- Spry2 (sprouty RTK signaling antagonist 2)
- Srsf6 (serine and arginine rich splicing factor 6)
- Tgfbr1 (transforming growth factor, beta receptor 1)
- Tp63 (tumor protein p63)
- Vegfa (vascular endothelial growth factor A)
- Vhl (von Hippel-Lindau tumor suppressor)
- Zfp800 (zinc finger protein 800)

Identifier: GO:0030857
Synonyms: down regulation of epithelial cell differentiation; down-regulation of epithelial cell differentiation; downregulation of epithelial cell differentiation
Parent terms: is a regulation of epithelial cell differentiation; is a negative regulation of cell differentiation
Regulates: negatively regulates epithelial cell differentiation
Child terms with annotated genes: inhibition of neuroepithelial cell differentiation (3); negative regulation of endothelial cell differentiation (14); negative regulation of epidermal cell differentiation (17); negative regulation of hepatocyte differentiation (1); negative regulation of lung goblet cell differentiation (2); negative regulation of lens fiber cell differentiation (6); negative regulation of establishment of Sertoli cell barrier (1); negative regulation of epithelial cell differentiation involved in kidney development (5); negative regulation of enteroendocrine cell differentiation (5)
